Organism: Homo sapiens
Source: CellMarker 2.0
Tissue: Lung
Condition: Non-small Cell Lung Cancer

Marker genes (7):
- CD3: experiment (PMID 33148332)
- MAPK14 (mitogen-activated protein kinase 14): experiment (PMID 32973129)
- CD3E (CD3 epsilon subunit of T-cell receptor complex): experiment (PMID 32973129)
- MS4A1 (membrane spanning 4-domains A1): reported as CD20; experiment (PMID 33148332)
- PDCD1 (programmed cell death 1): reported as PD1; experiment (PMID 33148332)
- CD4 (CD4 molecule): experiment (PMID 33148332)
- CD8A (CD8 subunit alpha): reported as CD8; experiment (PMID 32973129, 33148332)

Cell type: Immune cell, Lung, Non-small Cell Lung Cancer
Cell Ontology: CL:0000738
Papers: Bone morphogenetic protein 7 promotes resistance to immunotherapy. Nature communications 2020 (PMID 32973129) | Multiomics profiling of primary lung cancers and distant metastases reveals immunosuppression as a common characteristic of tumor cells with metastatic plasticity. Genome biology 2020 (PMID 33148332)
